MP_ABNORMAL_SUBMANDIBULAR_GLAND_DEVELOPMENT
Mus musculus, MSigDB 2026.2.Mm, Mammalian Phenotype Ontology

aberrant formation or incomplete differentiation of either of the paired compound tubuloalveolar (aka tubuloacinar) major salivary glands composed of both serous and mucous secretory cells and situated beneath the mandible; in mice, submandibular gland development initiates as a thickening of the oral epithelium; around E12 an initial (single) epithelial bud on a stalk grows into a condensing neural crest-derived mesenchyme; clefts in the epithelium result in 3-5 epithelial buds at E13.5, and branching morphogenesis occurs with continued proliferation, successive rounds of cleft formation, duct elongation, and duct lumen formation, so that by E14 the gland is highly branched (multi-lobed); functional differentiation, with the appearance of proacinar cells and secretory products begins after E15 and continues to birth; acinar differentiation continues postnatally with final differentiation of the granular convoluted tubules at puberty

Exact source: MP:0013541

Members (9):
Btbd7 Egfr Fgf10 Hs3st3a1 Hs3st3b1 Mmp14 Nfib Six1 Twsg1
